Organism: Homo sapiens
Source: DisGeNET, all sources
Class: Disease or Syndrome

Score 0.3 or more (4):
- TFRC (transferrin receptor)
- TMPRSS6 (transmembrane serine protease 6)
- SLC11A2 (solute carrier family 11 member 2)
- SOD1 (superoxide dismutase 1)

Score 0.1 to 0.3 (25):
RET, APC, FAS, FASLG, ATRX, CASP10, CLCNKB, CD55, DAXX, EDNRB, HBB, HLA-DQA1, HLA-DQB1, KCNE1, KCNQ1, PLA2G4A, ABCD3, SLC12A3, SOX5, STK11, WAS, PLA2G6, CDK13, FOXP3, HAMP

Score below 0.1, mostly text-mined (54):
- EPO (erythropoietin)
- HFE (homeostatic iron regulator)
- IDUA (alpha-L-iduronidase)
- ACAD8 (acyl-CoA dehydrogenase family member 8)
- DMRT1 (doublesex and mab-3 related transcription factor 1)
- HBA1 (hemoglobin subunit alpha 1)
- HBA2 (hemoglobin subunit alpha 2)
- FGF23 (fibroblast growth factor 23)
- CHMP2B (charged multivesicular body protein 2B)
- IREB2 (iron responsive element binding protein 2)
- PMCH (pro-melanin concentrating hormone)
- RN7SL263P (RNA, 7SL, cytoplasmic 263, pseudogene)
- ACO1 (aconitase 1)
- ALK (ALK receptor tyrosine kinase)
- ATP12A (ATPase H+/K+ transporting non-gastric alpha2 subunit)
- ATP4A (ATPase H+/K+ transporting subunit alpha)
- BDNF (brain derived neurotrophic factor)
- BMP2 (bone morphogenetic protein 2)
- BRAF (B-Raf proto-oncogene, serine/threonine kinase)
- CA1 (carbonic anhydrase 1)
- CAT (catalase)
- CTSC (cathepsin C)
- CRP (C-reactive protein)
- EPAS1 (endothelial PAS domain protein 1)
- HBD (hemoglobin subunit delta)
- HLA-DRB4 (major histocompatibility complex, class II, DR beta 4)
- IL1B (interleukin 1 beta)
- IL6 (interleukin 6)
- LALBA (lactalbumin alpha)
- LCN2 (lipocalin 2)
- LEP (leptin)
- PON1 (paraoxonase 1)
- S100A10 (S100 calcium binding protein A10)
- SLC5A2 (solute carrier family 5 member 2)
- SOX2 (SRY-box transcription factor 2)
- TF (transferrin)
- TFR2 (transferrin receptor 2)
- TNF (tumor necrosis factor)
- TNFRSF1A (TNF receptor superfamily member 1A)
- TNFRSF1B (TNF receptor superfamily member 1B)
- TNFRSF10A (TNF receptor superfamily member 10a)
- NOL3 (nucleolar protein 3)
- SH2B3 (SH2B adaptor protein 3)
- TUBA1B (tubulin alpha 1b)
- BPNT1 (3'(2'), 5'-bisphosphate nucleotidase 1)
- SLC44A1 (solute carrier family 44 member 1)
- CACNA2D3 (calcium voltage-gated channel auxiliary subunit alpha2delta 3)
- SLC44A2 (solute carrier family 44 member 2 (CTL2 blood group))
- GADD45GIP1 (GADD45G interacting protein 1)
- NLRP3 (NLR family pyrin domain containing 3)
- HT (Hashimoto thyroiditis)
- ERFE (erythroferrone)
- RLS1 (Restless legs syndrome, susceptibility to)
- COPD (Pulmonary disease, chronic obstructive, severe early-onset)

Disease: Iron deficiency anemia
UMLS: C0162316
